replication
Homo sapiens, Harmonizome dataset Phosphosite Textmining Biological Term Annotations

Set type: biological term
Association: protein-biological term associations by occurrence of biological term in abstracts of publications describing phosphosite on protein
Measurement: association by text-mining

Genes (156):
ABL1, AICDA, AKT1, ANKRD17, APOBEC3G, ASF1A, ASF1B, ATM, ATR, ATRIP, BAD, BCL2, BLM, BRCA1, BRCA2, BRIP1, CAMK2A, CAV1, CCND1, CCR5, CD28, CDC25A, CDC25C, CDC6, CDC7,
CDK1, CDK2, CDK9, CDKN1A, CDKN1B, CDT1, CENPA, CEP164, CHEK1, CHEK2, CIZ1, CLSPN, CREB1, CSF1R, CSNK1A1, CSNK1E, CSNK2A1, DBF4, DCLRE1C, DNMT1, EGFR, EIF2AK4, EIF2S1, EIF4E, EIF4EBP1,
EXO1, FANCE, FANCM, FEN1, FLT3, FOXM1, GATA4, GJA1, H1-2, H1-5, H2AX, H3-3A, H3C1, IFIH1, ILF3, IRF3, IRF4, JAK1, JAK2, JUN, KAT7, KDR, KMT2A, LIG1, LMNA,
LYN, MAP2K1, MAP2K4, MAPK1, MAPK14, MAPK3, MAPK7, MAPK8, MAPKAPK2, MAPT, MCM2, MCM3, MCM4, MCM7, MDM2, MED1, MLH1, MYL12B, NABP2, NBN, NEK9, NFKBIA, NPM1, ORC1, ORC2,
PAK1, PBK, PCNA, PDE3A, PLA2G4A, PLK4, POLD3, POLH, POLR2A, PPP2R5D, PRKAR1A, PRKD1, PRKDC, RAD17, RAD18, RAD51, RAD52, RAD9A, RAF1, RB1, RCHY1, RELA, REV3L, RFC1, RIGI,
RPA2, RPS6, RPS6KA1, RPS6KB1, SAMHD1, SETMAR, SMARCAL1, SMC1A, SP1, SRC, SSB, STAT1, STAT3, STAT5B, STT3A, TFAM, TICRR, TLR3, TOP1, TOPBP1, TP53, TSC2, UHRF1, UNG, UPF1,
VASP, VIM, WDR77, XRCC1, XRCC3, ZC3HAV1
